Organism: Homo sapiens
Source: Enrichr library ProteomicsDB 2020
Set type: proteins with high abundance in a cell line or tissue by mass spectrometry
Resource: https://www.proteomicsdb.org/

Genes (443):
ABCC3, ACAA1, ACAA2, ACOT11, ACOX1, ACP3, ACSF2, ACSL5, ACSS2, ACY1, ADAM10, ADCK1, ADCK5, AGMAT, AGPAT2, AGRN, AHDC1, ALDH1A1, ALDH2, ALDH3A1, ALDH3B1, AMACR, ANKRD22, ANKRD54, ANKS4B,
ANXA11, ANXA3, ANXA9, AP1AR, AP4S1, ARFIP1, ARHGAP23, ARHGAP32, ARHGEF10L, ARHGEF16, ARHGEF35, ARHGEF5, ARL15, ASB9, ATP8B1, ATP9A, AUH, B4GALT1, BARD1, BCAS1, BCL2L15, BCOR, BKGD, BOLA2B, BTD,
C1orf116, C1orf50, C6orf132, CAB39L, CAMSAP3, CAPN15, CARHSP1, CASZ1, CBFA2T2, CCDC33, CD46, CD9, CDC42BPG, CDH1, CDH17, CDS1, CEACAM5, CHMP4B, CHMP4C, CLDN3, CLIC3, CMTM4, CNNM4, COASY, COBL,
COXFA4L3, CPNE1, CPT1A, CRADD, CRK, CSPP1, CTNNA1, CTNNB1, CTNNBIP1, CTNND1, CTSZ, CTTN, CUX1, CYCS, DECR2, DGAT1, DHRS3, DHX32, DIAPH2, DLG3, DNAJC25, DOCK6, DOCK9, DPEP1, DPP3,
DSC2, DYNC1I1, ECHDC3, ECI1, ECM1, EEPD1, EHHADH, EIF2S1, EIF4EBP2, EIF6, ELMO3, ENGASE, ENPP1, ENTPD5, EPB41L1, EPB41L4B, EPC1, EPS8L1, EPS8L2, EPS8L3, ERBB3, ERMP1, ERO1A, ETHE1, EVI5,
EVPL, FAAP100, FABP1, FABP5, FAM3C, FARP2, FBXL6, FBXO11, FCER1G, FEZ2, FGD4, FHIP1B, FMN1, FNBP1L, FOXJ2, FRK, FURIN, FUT4, FXYD3, G6PC3, GAB1, GABARAPL1, GALNT12, GALNT3, GALNT6,
GAN, GDA, GDPD3, GGH, GIPC1, GLB1L2, GLCE, GLOD4, GNAS, GNE, GNG4, GPA33, GPRC5A, GRB7, GSKIP, GSS, GSTK1, GSTP1, GSTZ1, GTF2IRD1, HDDC2, HDGF, HDHD3, HEBP2, HECA,
HEPH, HGD, HMGCS2, HPDL, HPGD, HSD11B2, HTATIP2, INPP4B, INTS15, IQGAP1, IRF2BP2, ITFG1, ITGB6, ITGB8, ITPKC, IVL, JUP, KIAA1217, KIF16B, KIF1C, KLC4, KLF5, KLK6, KRT20, KRT23,
KRT79, LAD1, LARP6, LDAF1, LGALS3, LGALS4, LLGL2, LMBRD1, LMO7, LPCAT2, LRRC1, LYST, MACC1, MACROD1, MANSC1, MAP3K6, MAPK15, MAPK3, MAPRE3, MARVELD3, MBOAT1, ME1, ME3, MET, METTL9,
MGAT4B, MINK1, MME, MRPL33, MSLN, MST1R, MTUS1, MUC13, MVP, MYH14, MYL6, MYO15B, MYO1A, MYO1D, MYO5B, MYO6, MYO7B, MZT1, MZT2B, NAB1, NBEAL1, NCEH1, NCOA2, NDEL1, NDRG1,
NEBL, NHSL1, NOS1AP, NPEPL1, NQO1, NR2F2, NR2F6, NUDT15, OVCA2, PADI2, PAFAH1B1, PAFAH2, PAK1, PALD1, PANK1, PARP4, PCBD1, PCDH1, PCK1, PDSS2, PDXDC1, PEDS1, PEPD, PEX6, PHF12,
PHF21A, PHYH, PIGQ, PIK3C2B, PIR, PKIB, PKMYT1, PKP1, PKP3, PLEKHA1, PLEKHA6, PLEKHA7, PLXNA2, PNPLA8, POF1B, POFUT1, POLI, POR, PPFIA1, PPL, PPM1H, PPP1R14C, PRDX5, PRR15, PRSS8,
PRUNE2, PTGES, PTGFRN, PTK7, PTPN3, PTPRK, PTRH1, PTRHD1, QPRT, QSOX1, RAB11FIP5, RAB22A, RAB25, RAB3IP, RASAL1, REEP4, REST, RGL2, RHPN2, RNF220, RPP14, RPS6KA1, RRN3, S100A11, S100A6,
S100P, SACK1B, SACK1G, SACK1H, SASH1, SCAMP2, SCAND1, SCEL, SDC1, SDC4, SENP6, SEPTIN8, SERINC3, SERPINA1, SERPINB5, SFN, SH3GLB2, SH3KBP1, SHB, SIK2, SLC12A2, SLC2A1, SLC30A5, SLC35B3, SLC67A1,
SLC7A6, SMAD1, SMARCC2, SMPD2, SMUG1, SNX14, SNX7, SORBS1, SORD, SORL1, SOWAHC, SP2, SPAG7, SPHK2, SPINT1, SPRYD7, SSH3, ST14, ST3GAL4, STAP2, STARD13, STRN3, STX16, STX17, STX3,
SUCLA2, SULT1A3, SULT2B1, SVIL, SYNJ2, TACC2, TBX3, TCF7L2, TEAD1, TGFBR2, TGM3, TINAGL1, TJP2, TJP3, TM9SF3, TMBIM6, TMCC1, TMCO6, TMED4, TMED5, TMED9, TMEM106B, TMEM123, TMEM164, TMEM51,
TMEM87A, TMSB10, TNRC18, TNRC6C, TNS3, TOM1L1, TOM1L2, TOMM34, TPCN1, TPD52, TPI1, TPPP3, TPRN, TRAM2, TRERF1, TRMT13, TSLIG3C, TSPAN1, TSPAN8, TTC19, TTC21B, TUFM, TWF1, TXN, UBE2N,
UNC93B1, USH1C, USP40, USP5, VAMP8, VAPB, VIL1, WDR45, WDR45B, WFS1, WWC3, YWHAE, ZBTB2, ZFAND2B, ZKSCAN1, ZNF703, ZNF740, ZNF770

Gene list: Colon HT55 PDB:200110 HT55 CRC65
